resistance to chemicals: decreased (bortezomib)
Saccharomyces cerevisiae S288C, Saccharomyces Genome Database phenotype annotations

Parent terms: is a resistance to chemicals: decreased

Genes whose perturbation gives this phenotype (76):
- GCD10 (tRNA 1-methyladenosine methyltransferase subunit GCD10): null, heterozygous diploid, systematic mutation set PMID:24360837
- RPL35A (60S ribosomal protein uL29 RPL35A): null, homozygous diploid, systematic mutation set PMID:24360837
- HNT3 (DNA 5'-adenosine monophosphate hydrolase): null, homozygous diploid, Similar results were seen with PS-519 (8 uM) PMID:11830665
- SCP160 (Scp160p): null, homozygous diploid, Similar results were seen with PS-519 (8 uM) PMID:11830665
- VAM3 (SNAP receptor VAM3): null, homozygous diploid, Similar results were seen with PS-519 (8 uM) PMID:11830665
- ERG4 (delta(24(24(1)))-sterol reductase): null, homozygous diploid, Similar results were seen with PS-519 (8 uM) PMID:11830665
- CHL1 (DNA helicase): null, homozygous diploid, Similar results were seen with PS-519 (8 uM) PMID:11830665; null, homozygous diploid, systematic mutation set PMID:24360837
- CSM3 (Csm3p): null, homozygous diploid, Similar results were seen with PS-519 (8 uM) PMID:11830665
- GET2 (GET complex subunit GET2): null, homozygous diploid, Similar results were seen with PS-519 (8 uM) PMID:11830665
- PRE4 (proteasome core particle subunit beta 7): null, heterozygous diploid, systematic mutation set PMID:24360837
- BIK1 (Bik1p): null, homozygous diploid, Similar results were seen with PS-519 (8 uM) PMID:11830665
- PUP3 (proteasome core particle subunit beta 3): null, heterozygous diploid, systematic mutation set PMID:24360837
- YML012C-A: null, homozygous diploid, systematic mutation set PMID:24360837
- RPL34A (60S ribosomal protein eL34 RPL34A): null, heterozygous diploid, systematic mutation set PMID:24360837
- PRO1 (glutamate 5-kinase): null, homozygous diploid, Similar results were seen with PS-519 (8 uM) PMID:11830665
- TOF1 (Tof1p): null, homozygous diploid, Similar results were seen with PS-519 (8 uM) PMID:11830665
- PFD1 (prefolding complex chaperone subunit): null, homozygous diploid, Similar results were seen with PS-519 (8 uM) PMID:11830665
- HTA1 (histone H2A): null, homozygous diploid, Similar results were seen with PS-519 (8 uM) PMID:11830665
- APN1 (DNA-(apurinic or apyrimidinic site) lyase APN1): null, homozygous diploid, Similar results were seen with PS-519 (8 uM) PMID:11830665
- CHL4 (Chl4p): null, homozygous diploid, Similar results were seen with PS-519 (8 uM) PMID:11830665
- EGD2 (Egd2p): null, homozygous diploid, systematic mutation set PMID:24360837
- PRE10 (proteasome core particle subunit alpha 7): null, heterozygous diploid, systematic mutation set PMID:24360837
- DOA4 (ubiquitin-specific protease DOA4): null, homozygous diploid, Similar results were seen with PS-519 (8 uM) PMID:11830665
- RPL23B (60S ribosomal protein uL14 RPL23B): null, heterozygous diploid, systematic mutation set PMID:24360837
- NPL3 (mRNA-binding protein NPL3): null, homozygous diploid, systematic mutation set PMID:24360837
- POR1 (porin POR1): null, homozygous diploid, systematic mutation set PMID:24360837
- IDP1 (isocitrate dehydrogenase (NADP(+)) IDP1): null, homozygous diploid, Similar results were seen with PS-519 (8 uM) PMID:11830665
- RPL37A (60S ribosomal protein eL37 RPL37A): null, heterozygous diploid, systematic mutation set PMID:24360837
- RPS24A (40S ribosomal protein eS24 RPS24A): null, homozygous diploid, systematic mutation set PMID:24360837
- BSC5 (Bsc5p): null, heterozygous diploid, systematic mutation set PMID:24360837
- SPO7 (Nem1-Spo7 phosphatase regulatory subunit SPO7): null, homozygous diploid, Similar results were seen with PS-519 (8 uM) PMID:11830665
- SIN3 (transcriptional regulator SIN3): null, homozygous diploid, Similar results were seen with PS-519 (8 uM) PMID:11830665; null, homozygous diploid, systematic mutation set PMID:24360837
- RAD50 (MRX complex DNA-binding subunit): null, homozygous diploid, Similar results were seen with PS-519 (8 uM) PMID:11830665
- SWI3 (Swi3p): null, homozygous diploid, Similar results were seen with PS-519 (8 uM) PMID:11830665
- SWM1 (Swm1p): null, homozygous diploid, Similar results were seen with PS-519 (8 uM) PMID:11830665; null, homozygous diploid, systematic mutation set PMID:24360837
- CCW12 (Ccw12p): null, homozygous diploid, systematic mutation set PMID:24360837
- MCM21 (Mcm21p): null, homozygous diploid, Similar results were seen with PS-519 (8 uM) PMID:11830665; null, homozygous diploid, systematic mutation set PMID:24360837
- PRE9 (proteasome core particle subunit alpha 3): null, homozygous diploid, Similar results were seen with PS-519 (8 uM) PMID:11830665
- CLB2 (B-type cyclin CLB2): null, homozygous diploid, Similar results were seen with PS-519 (8 uM) PMID:11830665; null, homozygous diploid, systematic mutation set PMID:24360837
- VAC14 (Vac14p): null, homozygous diploid, Similar results were seen with PS-519 (8 uM) PMID:11830665
- VPS71 (Vps71p): null, homozygous diploid, systematic mutation set PMID:24360837
- SAP30 (Sap30p): null, homozygous diploid, Similar results were seen with PS-519 (8 uM) PMID:11830665
- YBR190W: null, heterozygous diploid, systematic mutation set PMID:24360837
- YIL102C (uncharacterized protein): null, heterozygous diploid, systematic mutation set PMID:24360837
- RPL12A (60S ribosomal protein uL11 RPL12A): null, heterozygous diploid, systematic mutation set PMID:24360837
- CLB5 (B-type cyclin CLB5): null, homozygous diploid, Similar results were seen with PS-519 (8 uM) PMID:11830665
- ERG3 (C-5 sterol desaturase): null, homozygous diploid, Similar results were seen with PS-519 (8 uM) PMID:11830665
- IRC15 (Irc15p): null, homozygous diploid, Similar results were seen with PS-519 (8 uM) PMID:11830665; null, homozygous diploid, systematic mutation set PMID:24360837
- WHI3 (mRNA-binding protein WHI3): null, homozygous diploid, Similar results were seen with PS-519 (8 uM) PMID:11830665
- ERG2 (C-8 sterol isomerase ERG2): null, homozygous diploid, Similar results were seen with PS-519 (8 uM) PMID:11830665
- RPP1B (ribosomal protein P1 RPP1B): null, heterozygous diploid, systematic mutation set PMID:24360837
- SNF2 (SWI/SNF catalytic subunit SNF2): null, homozygous diploid, Similar results were seen with PS-519 (8 uM) PMID:11830665
- VIK1 (Vik1p): null, homozygous diploid, Similar results were seen with PS-519 (8 uM) PMID:11830665; null, homozygous diploid, systematic mutation set PMID:24360837
- UBX2 (Ubx2p): null, homozygous diploid, Similar results were seen with PS-519 (8 uM) PMID:11830665; null, homozygous diploid, systematic mutation set PMID:24360837
- CTF8 (Ctf8p): null, homozygous diploid, Similar results were seen with PS-519 (8 uM) PMID:11830665
- SEC66 (Sec63 complex subunit SEC66): null, homozygous diploid, systematic mutation set PMID:24360837
- PDR5 (ATP-binding cassette multidrug transporter PDR5): null, homozygous diploid, Similar results were seen with PS-519 (8 uM) PMID:11830665
- SRC1 (Src1p): null, homozygous diploid, Similar results were seen with PS-519 (8 uM) PMID:11830665
- NUP2 (nucleoporin NUP2): null, homozygous diploid, Similar results were seen with PS-519 (8 uM) PMID:11830665; null, homozygous diploid, systematic mutation set PMID:24360837
- IML3 (Iml3p): null, homozygous diploid, Similar results were seen with PS-519 (8 uM) PMID:11830665
- RPN10 (proteasome regulatory particle base subunit RPN10): null, homozygous diploid, Similar results were seen with PS-519 (8 uM) PMID:11830665; null, homozygous diploid, systematic mutation set PMID:24360837
- RPN4 (stress-regulated transcription factor RPN4): null, homozygous diploid, Similar results were seen with PS-519 (8 uM) PMID:11830665
- YLR111W (uncharacterized protein): null, homozygous diploid, systematic mutation set PMID:24360837
- CTF19 (Ctf19p): null, homozygous diploid, Similar results were seen with PS-519 (8 uM) PMID:11830665
- ATG17 (protein kinase regulatory subunit ATG17): null, homozygous diploid, Similar results were seen with PS-519 (8 uM) PMID:11830665
- DCC1 (Dcc1p): null, homozygous diploid, Similar results were seen with PS-519 (8 uM) PMID:11830665
- RAD51 (recombinase RAD51): null, homozygous diploid, Similar results were seen with PS-519 (8 uM) PMID:11830665
- CDC26 (anaphase promoting complex subunit CDC26): null, homozygous diploid, Similar results were seen with PS-519 (8 uM) PMID:11830665
- SHE1 (She1p): null, homozygous diploid, Similar results were seen with PS-519 (8 uM) PMID:11830665
- SIC1 (cyclin-dependent protein serine/threonine kinase inhibiting protein SIC1): null, homozygous diploid, Similar results were seen with PS-519 (8 uM) PMID:11830665
- SRO9 (Sro9p): null, heterozygous diploid, systematic mutation set PMID:24360837
- MOG1 (Ran GTPase-binding protein MOG1): null, homozygous diploid, systematic mutation set PMID:24360837
- NEM1 (Nem1-Spo7 phosphatase catalytic subunit NEM1): null, homozygous diploid, Similar results were seen with PS-519 (8 uM) PMID:11830665
- CCR4 (CCR4-NOT core exoribonuclease subunit CCR4): null, homozygous diploid, Similar results were seen with PS-519 (8 uM) PMID:11830665
- LTE1 (mitotic regulator LTE1): null, homozygous diploid, Similar results were seen with PS-519 (8 uM) PMID:11830665
- RTT107 (Rtt107p): null, homozygous diploid, Similar results were seen with PS-519 (8 uM) PMID:11830665
